DACH1 (dachshund family transcription factor 1)
Homo sapiens, ChIP-Atlas target genes

Method: ChIP-seq peaks within 5 kb of the transcription start site, averaged over public experiments; at most 1,000 genes are listed

Genes ranked by mean peak score (1000):
GPX3, POLR2G, LZTR1, OGDH, DRC7, TET1, STAT2, APOF, TSSK3, FAM229A, SIX5, CALCOCO1, CRKL, MTRNR2L1, MLH1, EPM2AIP1, WDR81, ZFAND3, ZNF451, HIF1A, TAF13, NAGK, MAFA, ZSWIM8, CHCHD1,
DIRAS1, MTFR1, ZFYVE1, BAG6, APOM, PSAP, BCL3, VDAC2, ZNF688, WDTC1, KDM5B, PDAP1, BUD31, ZNF613, CACTIN, DNAJC28, TCEAL9, SLC4A2, CDK5, TFAP4, FAM187A, EFTUD2, DNAAF19, HES7, HMGCL,
VCF1, MTNAP1, BACH1, SECISBP2L, EHF, CDON, SUPV3L1, ABCA6, RAP2B, TPP1, PAK1IP1, C6orf52, HSPA9, LTBP4, FXYD2, C19orf48P, IPO13, SLC45A3, STUM, ICAM2, CLK3, MRPS10, SERPIND1, GYPE, TOMM5,
SH3BGR, SSR4, IDH3G, EOLA2, P2RX6, RBM3, NRBF2, SLC6A9, MED25, GPI, FUZ, GTPBP6, CDK8, NUP85, NUP205, CCM2, KMT2E, TRIP4, COXFA4, GLUL, ABHD2, DHDDS, ORM1, ZNF778, RPL35A,
DRC9, ADO, RBBP5, PNO1, KIF7, BLCAP, PLK3, PEAK1, HMG20A, ZPR1, APOA5, FANCD2, CIMIP3, GUCA1A, TBCK, AIMP1, KATNIP, GTF3C1, KCNK5, CCDC88B, ID1, LPAR5, GOSR2, MACC1, SEC61B,
ALG2, PTPRC, PLCXD1, UBE2H, PHF19, ABCB6, CLIC4, GYPB, ZNF746, AKR1B15, FSCN1, RNF11, MBOAT2, ICE1, LYRM4, FARS2, YPEL5, POLR3F, DZANK1, NT5M, MYO1C, ENTPD8, SRSF4, RPIA, MST1,
BMS1, CSTF2T, ADCY7, TAOK3, SUDS3, WBP4, ELF1, STAM2, NVL, DYNC2I1, SAMTOR, PSMG2, CEP76, MRPL34, DDA1, ABHD8, THOP1, SGTA, YARS1, S100PBP, UPF2, SYNRG, EIF2S3, AP3M1, ADK,
WDR26, ZNF280A, NFKBIL1, DDX39B, ATP6V1G2, RFWD3, RIOK3, BBS12, FAAP20, SLC4A1, RWDD1, IQCH, AAGAB, SLC35B1, MPHOSPH10, MCEE, RBFOX2, RBL2, ZNF576, SLC1A5, IRGQ, FARSB, OGG1, KIN, ATP5F1C,
FRG2C, BTG2, ZNF394, ZKSCAN5, SUCLG1, SRD5A1, USP2, OR1I1, ZNF335, TYRO3, GPN2, CYP4F2, H4C4, GALT, CLDN12, EDEM2, RPL26, BAZ2A, NEU1, INSRR, IGSF10, ZSCAN21, PNPLA8, COMMD1, C6orf89,
SUSD1, SCN9A, ESCO1, CARS2, B3GAT3, CA5A, ARHGAP40, POMZP3, SH3GL3, TMEM120B, SLC2A1, ARID3B, MRPL40, KAT2B, HIRA, ANO10, ABHD5, WDR37, COPS7A, STX8, CFAP52, TSNAX, CFAP298-TCP10L, CFAP298, TSN,
MIMS2, SPMAP1, GCC1, FSCN3, ARF5, NME7, NBEAL2, MOB1B, BLZF1, ZNF529, STAM, SIRT4, POLR2M, TPGS1, CCT4, COX7A2L, MGAT5, CCDC8, SCARB1, STAT6, INSIG1, NADSYN1, DHCR7, PDK1, VPS18,
PPIL4, IBA57, PES1, SEC22C, TMEM258, FEN1, ABCB10, REXO5, ERI2, DBP, DNAJB2, NUP214, GYPA, OSGEP, HSF5, LOC102724652, CRYAA, APEX1, KDM3A, SCAMP4, ADAT3, SLC35E2A, PC, CORO1C, UMAD1,
VPS13C, MAF, EIF2S1, ATP6V1D, CD24, ZNF2, PRAME, NATD1, CHFR, RTN4, OAS1, UBFD1, EARS2, CHRM1, ATP5MC1, PHAF1, USP3, TMED1, RAC2, UBALD1, RBKS, BABAM2, ATP6V1G1, POLR2J3, RNF121,
LOC100133315, GTPBP3, ANO8, RAD51AP1, FERRY3, VTI1B, TATDN3, NSL1, BMF, ZNF19, SPATS1, MGST3, FYCO1, GNA15, SELENOF, HS2ST1, UROD, HECTD3, AP3D1, SMPD1, GSE1, ATP5MG, SLC25A19, IL13, APOOL,
MED13, TCP11L1, RNF208, GTSF1, KCNH2, DAZAP1, ZNRF2, TP53INP2, CDT1, BHLHE40, F11R, DUX4, BTNL10P, RERE, MCOLN1, SP7, EXOSC5, BCKDHA, ARNT, ZFAND1, USF2, RPP25, TMEM14C, CIC, TMEM87B,
TRAPPC2L, GALNS, ZRANB2, ZNHIT3, NUDCD3, LOC102724265, TPCN1, TP53RK, SLC13A3, RHBDF1, MPG, HADHB, HADHA, USP1, UFSP2, CFAP96, MRPS7, GGA3, ARL17B, ARL17A, STAT3, NUDT1, MRM2, LIPC, GUCA1B,
HESX1, CPEB4, SLF2, TARS1, SPDYC, CCDC90B, BLOC1S4, KPNB1, KBTBD8, DYNLT4, BTBD19, TUBB, MDC1, SYVN1, DOCK7, WDR45, DCTN1, PRR36, HCFC2, GLT8D2, LIG3, CHSY1, EVC2, EVC, KDM7A,
DIP2A, PALB2, DCTN5, WIPI1, LOC100130520, CD300H, OR10G6, TSKS, ATOSB, AP2A1, USP49, CRB2, ARHGEF6, ATP5IF1, SLC11A2, TOM1, NDUFB7, PROSER1, PDE8A, NHLRC3, IQUB, EVI5, MESP2, RPL24, LZTFL1,
PIK3C3, THAP6, TLCD1, SART3, NEK8, ISCU, ZNF23, SLX1B, SLX1A, BOLA2B, BOLA2-SMG1P6, BOLA2, S100A2, RABGEF1, LSM5, AVL9, POLR2E, ODF1, PLAAT2, GGTLC2, PARL, PGD, PTPRF, DCTN4, RPL21,
INPP5D, BTG1, CLOCK, SLC4A8, HIPK1, GALNT6, SNX24, ATP6V0A1, ORAI3, DNAJC13, BAIAP2, TMEM107, OSGIN1, MTFP1, ERAL1, MED21, ARL15, TGIF1, TPH2, TANGO2, GRWD1, C1orf116, UBA3, STX7, ARL6IP5,
SELENOW, PSME4, CD63, ACYP2, SH3GLB2, RAP1GAP, MIGA1, PRPSAP1, R3HDM4, GATAD2A, ZNF396, ENKUR, TRIP12, MTHFR, FBXO36, FBRS, ALS2, PRRC2B, MRPS5, GPAM, USP6NL, RPS27A, CLHC1, SUPT5H, RSKR,
ID3, PPIL1, CYP2W1, VAMP5, TRAPPC6A, SYMPK, FOXA3, BLOC1S3, RNF217, IGF1, FADS2, FADS1, DDX41, NFE2L2, CCDC116, E2F1, UBE2F, TAF12, HAGH, FAHD1, C8orf74, CITED4, ATP6V1F, MSRB1, USP30,
SVOP, CDC25A, NADK, ATP6V0D1, AGRP, RINL, SMIM1, SLFN14, BPIFA1, CASS4, ANKRD33, NCKAP1, CLCN3, SETD2, ARSF, TMEM120A, CD82, CD4, AFF4, RPS8, STK11, SLC2A9, ZNF513, ACSF3, DNAJC25-GNG10,
DNAJC25, C19orf33, ZNF510, FAH, MOB4, GTF3C4, EBAG9, DDX31, IST1, ANKHD1-EIF4EBP3, ANKHD1, PSMD9, HPD, GAN, RECQL, GOLT1B, KRT3, TEX9, SYF2, RFX7, SNRPA, ACTMAP, TSC22D4, NYAP1, ETF1,
PIN4, ABCA7, CHST11, OR2J2, NPL, KRTAP5-11, EZR, VPS45, ADAMTS14, MDM2, PPP1R9B, FAM219A, DNAI1, GORAB, SPATS2, HEXIM1, GPBP1, SMIM5, SECTM1, REXO1, RIMBP3C, RIMBP3B, ZNRD2, FAM89B, EHBP1L1,
RIF1, TMEM9, HJURP, RNF222, KIAA1586, RRP12, MIER1, STRIP2, SLC22A23, FERMT3, RPAP1, PSMD1, MCM3, FAR1, CCDC91, RNF14, UBP1, RPS19, FLCN, CCNA2, ABHD3, TMEM225B, TMEM140, STK40, AFG2A,
RFESD, NUDT6, FLVCR1, LINC02905, FZD1, CLASP2, USP17L22, USP17L20, SAMD4A, MAGOH, TTC8, FLNC, SHC1, MAP2K1, CKS1B, TAF9, SWI5, RAD17, GOLGA2, AK6, NAA38, CHD3, NBPF15, YJU2B, DBNL,
RBL1, DAGLB, ABLIM3, ZSWIM7, TTC19, ABCF2, ZNF366, TNFAIP3, SMC2, CXorf58, SOCS2, TM4SF19, SPTBN4, RPS24, POLR3A, BLVRB, SPDYE14, SPDYE10, GGT7, ACSS2, SKA1, PDP2, WDFY1, TRAF1, LRRC47,
IL33R, CLXN, MGAT1, H4C9, H2BC11, H2AC11, FIGLA, SLC35E2B, OR10H4, SMAD5, IL15RA, GTF2H4, DDAH2, AMN1, TMEM218, MEF2D, NDE1, MARF1, HMGN2, ATP2B4, ZDHHC9, TNFRSF10A, COMP, MAN2A2, TMEM231,
STBD1, MIS18A, DMTN, ODC1, MRPS11, MRPL46, NMI, FGF19, ZNF672, EXOC4, CASQ1, MAPRE3, ZAR1L, TMEM131L, SPAAR, NOL10, DEFB132, BRCA2, SIGIRR, MYEOV, ERVH48-1, CCDC83, TNPO1, SKIC2, RBAK-RBAKDN,
RBAK, NELFE, MEA1, KLHDC3, HDAC6, AQP3, TMC4, ST6GALNAC1, SCMH1, FRAS1, RNF212B, ZNF799, AXL, AGPAT4, OR14J1, SUV39H2, USP9X, SLC12A6, NOSTRIN, FAM110A, PSMD4, MYADM, CHMP4C, GOLGA7, RAB18,
TCN2, IRF2BPL, ERCC1, RPN2, MROH8, LRRC57, HAUS2, DNAH7, WT1, VPS50, SPOP, SNX4, IGLL5, HEPACAM2, SHCBP1, KDM4C, RABL2A, DEFB136, AGPAT5, SCYL2, DEPDC4, DBI, C3orf86P, C2orf76, BATF2,
PPP2R5B, PEX7, CYP21A2, USP35, KCTD21, ELN, ANAPC10, ACTA2, ABCE1, NAPRT, MMP9, CDK5R2, PYCR2, PTBP1, FDPS, UBE2L3, RAB30, SH3GL1, GNPDA1, CHAF1A, TTI2, TBC1D15, SIPA1, NAT10, C10orf88,
TLR6, RAB11FIP4, TOPORS, TZMP1, EMILIN1, ZCCHC24, GALE, EVA1B, PIKFYVE, PAF1, MAPKAPK5, INTS1, PLEC, ITGB3BP, EFCAB7, POU2F1, DIPK1A, ARHGEF18, TTC9B, GGNBP2, EIF3CL, EIF3C, PDCL, UTS2B, MAP1LC3B2,
CCDC50, SPTA1, XPNPEP3, ST13, VWA7, SMYD3, EIF4ENIF1, BAHCC1, PBX2, GPSM3, TAX1BP1, FBXO11, STON2, QRICH1, PICALM, ASIC4, EXD2, BCL7B, ANKRD9, WDR55, SHPRH, EIF1, ARGLU1, AMBRA1, THAP11,
ST7, NUTF2, IKBKG, G6PD, CENPT, ZNF557, TK2, PITX3, NUP155, NRCAM, GBF1, EOLA1, CKLF-CMTM1, CKLF, ADGRE3, NUDCD2, NDUFS4, HMMR, RAB42, MXI1, MDK, ERCC6, NUP35, SDHAF1, PNKP,
NBEAL1, DDHD2, DOK3, C6orf136, TRIM62, TP53TG5, SP5, MGAT3, WDR7, MAX, NEUROD4, TMF1, SPEF1, EEF1A1, NAPA, LRRC61, WASHC5, NSMCE2, ACSM1, SLC5A11, CPO, CNPY2, USP32, LCTL, SMTN,
BRD7, ANAPC7, TBL3, SLC12A4, PPAN-P2RY11, PPAN, ANGPTL6, AGO1, FKBP1A, FBXO5, CHD9, TPMT, PPP1R12B, KDM1B, CBFA2T3, VWA5A, PARP2, NR1H3, CTH, ACP2, RPS27L, GYPC, GIP, FICD, OSCAR,
NDUFA3, ESYT1, ABCA3, RASGEF1C, MTMR14, EIF4EBP1, TM9SF1, MTNR1A, GNB1, TSC1, MTERF2, GFI1B, PRADC1, PLK2, PANX3, CCT7, SYNGR4, SULT2B1, RASSF6, PPM1F, PGLYRP4, TUBAL3, TBC1D10B, MYL11, FRG2,
WDR53, OBSL1, INHA, FBXO45, DCAF5, TUBA1C, SRF, PMF1-BGLAP, PMF1, NDST1, HTATIP2, HEATR5B, GTF2E2, GPATCH11, SREBF2, MYBPHL, CDC25B, UNKL, RCCD1, RAF1, PCBP3, THRAP3, RIMOC1, TMCC2, PFDN4
